# aminoacyl-tRNA deacylase activity

Organism: Rattus norvegicus
Source: Gene Ontology annotations
Aspect: molecular function
Evidence codes: IBA biological aspect of ancestor; IEA electronic annotation; ISO sequence orthology; ISS sequence or structural similarity

The hydrolysis of an incorrectly aminoacylated tRNA.

Genes annotated directly (5):
- Aars2 (alanyl-tRNA synthetase 2, mitochondrial): enables, IBA
- Aarsd1 (alanyl-tRNA synthetase domain containing 1): enables, IEA; ISO
- Tars2 (threonyl-tRNA synthetase 2, mitochondrial): enables, ISS; IEA; ISO
- Aars1 (alanyl-tRNA synthetase 1): enables, ISS; IBA; IEA; ISO
- Lars1 (leucyl-tRNA synthetase 1): enables, IEA; ISO

Genes annotated directly: enables, IEA (8):
Dtd1, Dtd2, Iars1, Iars2, Lars2, Prorsd1, Vars1, Vars2

Identifier: GO:0002161
Synonyms: aminoacyl-tRNA editing activity
Parent terms: is a carboxylic ester hydrolase activity; is a catalytic activity, acting on a tRNA; is a deacylase activity
Child terms with annotated genes: Ser-tRNA(Ala) deacylase activity (2); D-aminoacyl-tRNA deacylase activity (2); Gly-tRNA(Ala) deacylase activity (1); Ala-tRNA(Thr) deacylase activity (1)
